TT1TKB
Homo sapiens, Enrichr library DepMap CRISPR GeneDependency CellLines 2023

Set type: genes whose CRISPR knockout reduces the fitness of a cancer cell line
Resource: https://depmap.org/

Genes (550):
AARS2, AASDHPPT, ACACA, ADAT3, ADSS2, AIFM3, AKT2, ALDOC, ALG12, ALG3, ANKHD1, ANKRD49, APC, ARF1, ARF6, ARHGEF1, ARHGEF7, ARID3A, ARMC10, ARMC5, ARNT, ASH2L, ASNS, ATIC, ATN1,
ATOX1, ATP23, ATP5MC1, ATP5ME, ATP5PO, ATP6V0A1, AZIN1, BCS1L, BGLAP, BLTP2, BMI1, BMPR1A, BNIP3, BOLA3, BRI3, BRK1, BSG, BTAF1, C1QBP, CACNB3, CAD, CAPRIN1, CARM1, CCDC12, CCDC51,
CCNC, CDC42SE1, CDK10, CEBPA, CEP43, CEPT1, CHCHD5, CHD8, CHKA, CHMP1A, CHTF18, CIAO2A, CIP2A, CIT, CKS2, CLDN6, CMIP, CNIH1, CNOT2, CNOT9, CNTNAP3B, COA6, COA7, COASY, COG4,
COIL, COQ2, COQ5, COQ7, COX10, COX11, COX4I1, COX5B, COX6C, CRAMP1, CREBBP, CRYGD, CS, CSNK2A1, CTAGE9, CTDNEP1, CTNNB1, CWC25, CXXC1, CYC1, DARS2, DCAF15, DDA1, DDX1, DERL2,
DHODH, DHRS13, DHX30, DICER1, DLD, DLST, DMRTC2, DNAJA1, DNAJB11, DNAJB6, DNLZ, DOLK, DOT1L, DPH1, DPH2, DPH5, DPM1, DPM2, DPM3, DPY30, DRAP1, EARS2, EED, EFR3A, EGFR,
EHBP1L1, EHMT2, ENKD1, ENO1, EPC2, EPOP, ERAL1, ESYT1, ETS2, EVX1, EXOC8, EZH2, FAM222B, FAM25A, FAR2, FARS2, FASN, FBXO11, FCHO2, FDFT1, FERMT1, FKBP1A, FOSL2, FPGS, GADD45GIP1,
GART, GATA6, GATB, GATC, GCH1, GCN1, GET1, GET4, GFM1, GFM2, GLRX3, GLRX5, GLS, GLTP, GOLGA2, GOLGA6B, GP1BB, GPI, GPR137, GRK2, GRSF1, GSK3B, GTSE1, H2AC21, H2BC18,
H2BC26, HARS2, HDGFL2, HEATR3, HEMK2, HK2, HMGN1, HNRNPA1, HNRNPA2B1, HNRNPF, HSBP1, HSD17B10, HSF4, HSP90AB1, HUS1, IBA57, ILK, IMMT, IMPDH2, INTS10, INTS14, IPO5, IPPK, ISCA1, ITGAV,
JMJD6, JUP, KAT2A, KATNB1, KCTD10, KDM5C, KHDRBS1, KHSRP, KIAA1143, KIF14, KIF22, KIFBP, KLF16, KLF5, KLF6, KMT2D, KMT5B, KNTC1, KRAS, KRTAP4-9, KRTAP5-3, LAGE3, LAMTOR4, LARS2, LEMD2,
LENG1, LENG8, LGALS7B, LGALS9B, LIAS, LIMS2, LIN54, LIN7C, LLGL2, LMNA, LMOD3, LRIG1, LRRC37A2, LSM12, LST1, LTB4R, LTB4R2, LZTR1, MAEA, MANF, MAP4K2, MAPK15, MARK2, MBNL1, MCMBP,
MEAF6, MED15, MED19, MED24, MEN1, METTL1, METTL15, METTL17, MINDY2, MLX, MPI, MPRIP, MRE11, MRM2, MRM3, MRPL11, MRPL14, MRPL15, MRPL16, MRPL17, MRPL18, MRPL20, MRPL23, MRPL28, MRPL3,
MRPL40, MRPL44, MRPL48, MRPL50, MRPL54, MRPL58, MRPL9, MRPS15, MRPS18B, MRPS18C, MRPS2, MRPS25, MRPS26, MRPS28, MRPS30, MRPS35, MRPS6, MRPS7, MRPS9, MSL1, MT2A, MTG1, MTHFD1, MYBL2, MYO9B,
NAA30, NAA35, NAF1, NAMPT, NCKAP1, NCOA4, NCOA6, NDE1, NDUFA1, NDUFA13, NDUFA3, NDUFA6, NDUFA8, NDUFAF3, NDUFAF4, NDUFAF6, NDUFB4, NDUFB6, NDUFB8, NDUFC1, NDUFS1, NDUFS2, NDUFV1, NFU1, NGRN,
NME6, NOA1, NR2C2AP, NSUN4, NUDT17, NUDT8, NUP188, NUP35, NXT1, OR1E2, OR4C46, OR4K1, OR8A1, OST4, OTUD5, OXSM, PARL, PARS2, PC, PCNX3, PDCD6, PDCD6IP, PDE12, PDHB, PDSS1,
PFAS, PGM3, PGP, PHF12, PHF20, PI4KB, PIGH, PIK3CA, PITRM1, PMM2, PMVK, PNISR, POGZ, POLE3, POLG2, POLR1G, POLR3D, POU2F1, PPCDC, PPP2R2A, PPP6C, PRAMEF18, PROCA1, PRORP, PRPF39,
PSMG1, PTAR1, PTBP1, PTP4A1, PXN, PYURF, QRSL1, RAB10, RAB11A, RAB5C, RAB6A, RAB8A, RABIF, RANBP1, RARS2, RBFA, RBM10, RBM15, RBM18, RBM27, RCC1L, RCOR1, RFC1, RFK, RGP1,
RICTOR, RNF168, RPIA, RPRD1B, RPRD2, RPRML, RPUSD4, RRAD, RRAGA, RRAGC, RSAD1, RSPH9, RSRC2, RTN4IP1, RXRB, SAMD4B, SCYL1, SDF2L1, SDHAF1, SDHAF2, SDHB, SEC23IP, SETD2, SETDB1, SHLD2,
SIGLEC11, SINHCAF, SIRT7, SLC13A2, SLC15A3, SLC16A1, SLC16A8, SLC25A1, SLC25A19, SLC25A22, SLC25A25, SLC25A26, SLC25A28, SLC25A38, SLC25A41, SLC25A51, SLC33A1, SLC39A10, SLC3A2, SLC4A1AP, SMARCD1, SNAP29, SOX9, SP1, SPAG9,
SPTSSA, SQLE, SRD5A3, SREK1, SRM, SRRM2, SSBP1, STARD7, STIP1, STX4, STXBP3, SUZ12, SYNCRIP, TACC3, TADA2A, TADA2B, TADA3, TAF13, TAF6L, TCERG1, TCF7L2, TEDC2, TEFM, TFAP4, THAP7,
THOC6, THRAP3, TIMMDC1, TIPARP, TIPRL, TKT, TLE3, TM2D3, TM7SF2, TMEM11, TMEM165, TMEM41B, TMX2, TNPO1, TPK1, TRAF2, TRAPPC13, TRAPPC2L, TRIM11, TRIR, TRIT1, TRMT6, TRUB2, TSC2, TSC22D2,
TSEN34, TSFM, TSLIG3B, TSPYL5, TTC7A, TWNK, UAP1, UBA6, UBAP1L, UBAP2L, UBE2G2, UBE2V1, UBE2Z, UBR5, UFL1, UFM1, UMPS, UNC50, UQCC3, UQCR10, UQCR11, UQCRB, UQCRQ, UXS1, VCPIP1,
VEZT, VPS29, VPS4A, VPS4B, VPS52, VPS54, WARS2, WDR26, WDR48, WDR73, WDR86, WDTC1, XPR1, YTHDF2, ZBTB7A, ZBTB7B, ZC3H13, ZFC3H1, ZFR, ZMYM2, ZNF217, ZNF236, ZNF658, ZNRD2, ZZZ3
